Organism: Drosophila melanogaster
Source: Gene Ontology annotations
Aspect: biological process
Evidence codes: IDA direct assay; IEA electronic annotation; IGI genetic interaction; IMP mutant phenotype

Genes annotated directly (14):
- Rho1 (Rho1): involved in, IDA PMID:24388847; IMP PMID:24388847
- Cad96Ca (Cadherin 96Ca): involved in, IMP PMID:19525935
- Mtl (Mig-2-like): involved in, IGI with Rac1, Rac2 PMID:24388847
- InR (Insulin-like receptor): involved in, IMP PMID:27713427
- rl (rolled): involved in, IMP PMID:22140578
- Cdc42 (Cell division cycle 42): involved in, IMP PMID:24388847
- Rac2 (Rac2): involved in, IGI with Rac1, Mtl PMID:24388847; IEA
- dia (diaphanous): involved in, IMP PMID:24388847
- Rok (Rho kinase): involved in, IMP PMID:24388847
- Pkn (Protein kinase N): involved in, IMP PMID:24388847
- Rac1 (Rac1): involved in, IGI with Rac2, Mtl PMID:24388847; IEA
- Egfr (Epidermal growth factor receptor): involved in, IMP PMID:22140578
- holn1 (hole-in-one): involved in, IMP PMID:22140578
- mTor (mechanistic Target of rapamycin): involved in, IMP PMID:27713427

GO term: positive regulation of wound healing
Any process that increases the rate, frequency, or extent of the series of events that restore integrity to a damaged tissue, following an injury.
Identifier: GO:0090303
Parent terms: is a regulation of wound healing; is a positive regulation of response to wounding
Regulates: positively regulates wound healing
